RPL31
Homo sapiens, Harmonizome dataset Pathway Commons Protein-Protein Interactions

ribosomal protein L31. Ribosomes, the organelles that catalyze protein synthesis, consist of a small 40S subunit and a large 60S subunit. Together these subunits are composed of 4 RNA species and approximately 80 structurally distinct proteins. This gene encodes a ribosomal protein that is a component of the 60S subunit. The protein belongs to the L31E family of ribosomal proteins. It is located in the cytoplasm. Higher levels of expression of this gene in familial adenomatous polyps compared to matched normal tissues have been observed. As is typical for genes encoding ribosomal proteins, there are multiple processed pseudogenes of this gene dispersed through the genome. Alternatively spliced transcript variants encoding distinct isoforms have been found for this gene. [provided by RefSeq, Jul 2008] (NCBI Entrez Gene Database, 6160)

Link: http://www.ncbi.nlm.nih.gov/gene/6160
Set type: interacting protein
Association: protein-protein associations from low-throughput or high-throughput protein-protein interaction data
Measurement: association by data aggregation

Genes (2506):
STAB1, VPS33A, RPL36A, NOP9, LENG9, UBR5, RARS1, PUM3, CUL5, UHRF1, AAK1, ALKBH5, WDR36, SATB1, TEFM, PDLIM5, ENAH, SYMPK, SEC16A, CDH1, CTCF, ADAMTSL4, PSMB5, HSD17B4, ADD1,
MRPL22, TRIM29, SYNE1, PURA, GFAP, LAS1L, SEC24B, MAPK14, PDIA4, ITSN2, PARP4, CDK3, ALDH3A2, TUBA4A, PCNA, IARS1, NOC2L, HSPA8, PPL, ARF1, YARS1, PSMC1, GUCY2F, SEC24C, TRPV4,
GSPT1, ABAT, EZR, CNOT3, EIF1AX, SF3B4, PSMD2, POLR1D, PGAM5, INTS3, SRSF5, H2AC20, MDN1, TFAM, NCAPH, POLR2A, H2BC14, POLR3C, SERBP1, SF3A3, TBC1D2B, CHD4, IPO5, SUPV3L1, PSMD1,
HSD17B10, POP4, TRIM21, ATXN2L, RFC4, GTF2E1, STT3A, SUMO3, ARHGEF2, DYNC1I2, GTF3C6, SPCS3, HSP90AA1, DYNC1H1, HBG2, CCDC86, WDR18, SUPT16H, LYPLAL1, ARCN1, IGHM, VAV2, GARS1, CGGBP1, TUBB3,
CLPP, LSG1, DNAJA4, SMC3, TUBB1, SEPTIN7, EIF4E, RPL27, TCEAL1, GSK3B, MRPS28, DBT, RANGAP1, LIN7A, DGKE, KIFBP, SRSF2, GOLGA2, POFUT2, NECAP2, RAB35, CUL1, SOS1, DOCK1, DDX46,
DRG1, H1-0, EIF3D, MOV10, HNRNPC, SPATS2L, PAK1, RFC3, ABCE1, POGZ, DDRGK1, NUDT16L1, SRPK2, MRPL16, EIF4G3, POLR2H, PKP1, PPP2R2D, HMGB1, PPP2R5E, VRK1, GPS2, DPY30, DENND3, RNF32-DT,
KDELR2, SNAP23, FAM91A1, STK3, IGF2BP1, GSN, MRPS26, TSR1, YARS2, PIGK, MED12, CTTN, COPB2, UACA, LSM1, QPCT, CAPZA2, EXOC2, KNL1, SNRNP40, PPP2R2B, RBM4, TBL1XR1, OSBPL8, ZC2HC1A,
ACAT1, DUS3L, U2AF2, PIAS1, KANK2, ERLIN2, RBM12, TANC2, ERLIN1, USP9X, RBM14, AGO1, APBB1IP, NOLC1, TMX1, DCXR, ITGB1, IDH2, PSMB2, ZNF787, GEMIN5, PSMC3, TMOD3, LAGE3, BPIFC,
EXOSC7, SNUPN, PGD, LARP1B, TIMM23, CDK13, NELFE, FYTTD1, KRT35, ERP44, ARHGEF6, CNN3, PECR, TMED1, LUC7L2, NSDHL, MCM7, ITGA5, MAP3K1, HSPA5, TSLIG3A, LARS1, SLC16A1, HSPH1, CCDC85C,
H2BC26, MRPS16, TUBA8, UBL4A, ARG1, ATM, RNH1, MAP1S, FTO, NCOA5, C1QBP, KRT6B, DBR1, STK33, HAX1, RPL12, RPTN, EPS15, SACK1H, PPP1CB, GNAI3, PRKACA, MYO18A, SPR, CCDC88C,
DHX29, CPNE3, RPL3, ARPC1A, TUBB2A, NOP53, SMARCB1, CWF19L1, SAG, CPSF3, PTK2B, RPP30, TSLIG3B, LDHA, KRT9, EPS8L2, ALB, KEAP1, AP3B2, NOC3L, BRCA1, RPS25, TKT, KYAT3, PDIA6,
KRT2, PSMA6, PRKAA1, TBKBP1, PCBP1, TGM2, TXN, SNRNP200, MAPRE1, NRG1, SET, ACTA2, SUGT1, PRPF39, SEC23A, DDX27, KIF4A, NIBAN2, ERI1, PACS1, NAA10, ASPH, CACYBP, RAC1, PPM1A,
PYCR3, CDK4, ANAPC2, GVINP1, RUVBL2, PSMA3, ACTB, PSMC5, SEC11C, UCHL5, MAGED1, SHROOM3, PGK1, TOE1, THOC2, ZC3HC1, SNX12, RPL11, MAP2K7, CARD10, SRP68, MRM1, CDK2, NUP188, SF3B3,
AP1G1, EPRS1, GNL3, PRPF8, LRWD1, PDF, CCT8, AFDN, EXOC1, PES1, NIP7, DCD, TEX10, DYNLL1, PEG10, BCAP31, RAP2C, MPHOSPH10, ETV6, TPR, C19orf53, RNF130, IGHG1, SHMT2, C8orf33,
MYL12B, TOMM70, PGAM2, CPSF4, LSM2, DRAP1, ZNF326, EIF4G1, TANK, MAP7D1, DHX57, POTEF, PLRG1, SURF4, ZBTB7C, RAB1A, SSR1, TNPO2, RNASE3, NDUFS3, TUBG1, PTCD3, DLST, ACOT13, KRT6C,
APOB, H2AC4, BSN, LARP4B, ALDH9A1, SART3, RPL10A, SRP72, RPS27, VTN, ALG1, DDX50, ERCC6L, LANCL1, TUBGCP3, RPS10, CBL, H2BC9, MAP2K2, HAUS7, RTCA, GSTP1, MRPS31, TLN1, H2AC1,
CAD, KPNA2, PUM1, LAD1, CORO1C, PSMD6, RPUSD3, SRSF1, RPN1, F7, H2AZ2, RBM42, POLR2C, PDCD6, GYG1, ANAPC1, DSC1, H4C6, NAT10, RNF17, NQO2, CHD3, SMARCA5, POLDIP2, DDA1,
EIF3H, NSUN2, TRIM45, PPP1CA, MARS1, GLRX3, SCRIB, MYOCD, RPL29, NHERF1, GEMIN2, SSUH2, ACLY, CNDP2, DNAJB5, LETM1, ZC3HAV1, NOP58, TSLIG3C, DDX47, ARHGEF12, SRPRB, RBM15B, EIF4H, SEC31B,
CCT7, PPP2R1A, TRUB1, PRDX6, EHD1, MRPS18C, HADHA, TPM1, IFIH1, IQSEC1, TSLIG2, USP11, H2BC1, USP48, CHTOP, KRT13, RPL13A, HBZ, MRPS12, RPS12, MRTO4, EIF4A3, H1-1, COPE, GABARAPL1,
TJP2, KRT80, TF, PLS3, BAZ1A, ELOC, PRKCA, HNRNPH1, METTL17, ASCC2, HNRNPAB, NELFB, GSK3A, RPSA, PRH2, SUMO2, RPL15, HNF1A, LMO7, RAB11FIP5, SRSF7, PPP1R10, NACC1, EIF4EBP3, WDR11,
LGALS3BP, RPS16, AKAP1, ECPAS, SEPTIN9, ALDOA, DUT, UTP18, ARPC2, GNA14, H2BC21, MARCKS, RPL18A, CLPX, AZU1, RFC2, UBR4, MAD1L1, GP1BB, LSM14B, GOLGB1, HBE1, MAMDC2, EIF3M, MTHFD2,
ATRX, PA2G4, PSMA4, PSMD13, H2BC13, TRA2A, CNN2, PSMB1, TUBB2B, PDXK, TCERG1, CPSF7, CLIC2, CS, SFI1, DNM2, TENM3, CHTF18, RPA1, SMURF2, PARVA, POLR3A, GNL2, EXOSC2, DYNC2H1,
PPA1, SLC25A19, HNRNPA1, BMS1, AGRN, RFC5, H2BC12L, NUP153, ATIC, UTP14A, CCNB1, PINX1, EXOC4, MDH2, SND1, RAD18, MTHFD1, MYO1B, PARP2, KRT10, SMU1, EHMT1, RPS15, SLC2A1, GMPS,
POP1, KRT5, CRYZ, RANBP2, OGDH, CORO1B, ETF1, PSMG2, NONO, CHEK1, CRYBG1, FLCN, XRCC1, XRN2, NUP210, TCEAL9, KDM1A, CHMP4B, KIFC1, KTN1, CHLSN, VDAC1, ATP5MG, RBM28, MED12L,
HIRA, MED4, RAP1B, HNRNPH2, FLG2, FER, THRAP3, MRPL9, IRS4, ALDH2, IST1, ETFA, RPS6KA6, NME2, PRDX1, KRT17, HP1BP3, ESRP2, PATZ1, UMPS, SPTLC1, PNO1, PEBP1, TOX4, QKI,
DIS3, GAK, CNOT1, MAP7, CNP, THOC6, RPL6, IQCB1, NCOR2, DDX41, ARNT, PSMB6, DCTN2, RBM27, RAI14, SMURF1, ISG20L2, MRPL19, NUSAP1, PAK5, POLG, SLC25A11, MTA1, RPS21, RPL7A,
EML4, VPS36, SDF2L1, SKIC3, NDUFA2, SMC1A, CBS, TMEM214, RPL7, DAGLB, KHSRP, CSTB, NOP14, HNRNPK, CUL2, TNK1, RRP12, PSMA5, NUDT21, NUF2, CELF2, GTF3C1, ILF3, THYN1, NUMA1,
ARF6, PAICS, MRPS27, H3C15, FLNA, PRKAG2, NEDD8, TIMM44, MLKL, AIFM1, TIAL1, EEF1A2, NEDD4, ARAP1, RRBP1, FLNC, PIN1, RPLP1, LSM14A, RAN, TMED7, YWHAE, PFDN2, NQO1, NFATC2IP,
MYBBP1A, PFKM, TMEM33, NIF3L1, RBM15, YTHDF1, MSH6, AGL, PTBP1, WDR1, PKP3, NOP10, HNRNPCL1, EBNA1BP2, POLD2, ERAL1, CAMSAP3, RBBP4, MYL6, STAT5B, TBC1D15, DIS3L2, STXBP3, RPS20, AKAP8L,
HDAC1, IQGAP2, TUBB6, XPA, CSNK1A1, PUF60, CCM2L, FLOT1, EEF2, PTRH2, PNN, GANAB, NR2F2, VDAC2, EIF3CL, H2BC15, CNOT12, RPS19, CYB5R3, YTHDF2, NFKB2, IGF2R, RPS27A, EIF3B, SMC4,
LGALS1, AAMP, COA6, KLB, CDK1, PUS1, CTSD, STK38, ATP6V1B2, IKBKE, CKAP4, PTPN11, ACTR2, BLM, SF3A2, KLHL12, ME2, ECT2, HBG1, RCOR1, ZC3H14, PPP3CB, POLR3D, TAF1, SMN2,
GRSF1, TOMM22, COL8A1, MRE11, SNRPE, HSPA6, SOX9, DIDO1, SEC31A, TOP1, PFN2, XRCC5, IGSF8, KTI12, EIF5A2, COPS6, RBM4B, RBM22, GRB2, EIF6, TAOK1, POLD1, MTAP, PFN1, FBXL13,
EXOSC6, MAP3K7, TIA1, ARFGEF2, CDK2AP1, RPS6KA1, YWHAB, RACGAP1, NBN, KCNH2, BCAS2, TRMT61A, NUP37, SPCS1, SLIRP, SRRM1, SERPINB3, CD81, DCTN1, HEXIM1, SRM, CHERP, GTF2E2, PKM, METTL16,
CAVIN3, HNRNPA0, SEC22B, TPX2, NBR1, SNRPD1, PARN, PUS7L, PCF11, SNRPC, CUL4A, RBM3, SRPX, NCBP1, RBM10, CDSN, CDC42EP1, MRPS2, PRPH, FLNB, STK10, SSR3, SDF4, CBR1, STX4,
UBA52, KHDRBS1, TAF9, ANXA4, RPL22, MSH3, ARHGAP21, MIF, PRMT5, AZI2, TCOF1, DDX24, HNRNPU, TTK, CDKN2AIP, RPL37, COPS3, SETX, ARPC3, ACTR1A, KARS1, KRT4, CPSF6, UBE2L3, CSNK2A2,
NELFA, TUBGCP4, PUM2, SMC2, DIAPH1, MAD2L1, MARK4, DAZAP1, ARID3A, AGBL1, CIZ1, PRP4K, CHCHD1, HEATR1, BID, HMGA2, KRT71, U2AF1, KCNAB2, TUBB, TMC1, STK4, AP2M1, TTLL12, KYNU,
PTBP3, SPECC1, NPLOC4, ACTL6A, HSPB1, MRPL40, H2AC14, NUFIP2, GLA, MLEC, CACNA1A, PWP1, NEXN, TGM3, IMMT, DECR1, EIF4A2, RPS27L, AFG2B, GSTO1, DHRS2, SLC1A3, PSPC1, RPS6KA3, PSME3,
YLPM1, FERMT2, RIF1, MPO, INTS6, SCN1A, ENO1, DDX19B, LLGL1, TPM4, POLR3F, CEP250, STAG1, ENO2, NFIC, ASF1A, CUL4B, TSR2, PCNT, RNF149, MAZ, HNRNPM, DDX42, FLII, PKN2,
RPA2, HSP90B1, FAF1, HAT1, SNW1, EXOSC9, ARF5, SMARCAD1, RPL4, UBA5, RPS6KB2, PEF1, FKBP1A, CAPZB, LARP1, COASY, ATP5PD, EPB41L2, YWHAH, TSG101, POP5, CHCHD3, DDX21, TDP1, PPID,
HNRNPD, DSG4, MAT2A, BRD4, KRT18, RPL21, LIN7C, EPN1, SSRP1, CIRBP, TNPO1, RPL26L1, HMGB3, OSGEP, HKDC1, NOA1, ARL2, RAB5C, ILF2, TOMM34, DCAF1, GDI2, IMP3, PHKA2, YAE1,
SLC27A2, MARK1, CBLB, TCF3, ATP1A1, NUP214, POLB, ATG4B, RBBP6, NAPA, UBE2S, NDC80, RCC1, IMPDH2, RECQL, DOK7, ANP32B, F8, TRMT6, DLAT, RPS6KA4, LRRC40, WAPL, PKLR, DNAJB1,
HSPA4, VASP, CUL3, ARHGEF4, PRKAA2, STAT1, ACAD9, LLGL2, HSPA12A, NFKB1, UBE2Q1, DDX1, TBL2, CKAP5, APOE, KRT82, CAMK2D, HMGB2, POLR1G, USP10, MRPS5, GMPPA, DIMT1, ACTG2, CRKL,
GALE, NCAPG, PRKCZ, SERPINB13, PCCA, WEE1, NOL7, HK2, BROX, NME1, CD2AP, FMR1, ACOT8, TOP2A, PYGB, YBX3, ATP5MF, DARS2, WDR26, PUS7, AGK, IQGAP1, PHF5A, PGM2, NASP,
PLOD3, ATP5F1A, XPOT, RBBP7, TJP1, VSIG8, POLR2D, SNRPB, CDK9, SRP14, TK1, DNAJC10, APEX1, WRNIP1, DDX56, PPIA, ANXA6, EIF3F, DGKZ, ATP5PO, HSD17B8, MYH9, SARS1, STBD1, HSP90AB2P,
YBEY, SSBP1, S100A16, ARRB2, EIF3A, GOT1, YTHDC2, NUDT16, NXF1, KRT73, SMARCAL1, PTRH1, GRWD1, PSIP1, SQSTM1, EPS15L1, SEC24A, RAB10, RAB11B, SNRPB2, GTF2B, APOBEC3B, MRPS18B, EIF4A1, DOCK2,
GTPBP1, NUCLEOLIN, ANKRD30B, ANXA2, CHUK, HNRNPL, HTATSF1, GNB1L, HSPA4L, RBM17, HSP90AB1, POTEE, SPI1, FAM120A, METTL13, ANAPC7, ZCCHC8, BRIX1, SMARCA2, SEPTIN2, KCTD12, RPL17, AK2, ACTN1, SLC25A4,
DDX18, CAMKK2, GPI, ESD, PHB2, RUVBL1, H1-4, FHOD1, NACA, FYCO1, PLCB3, HSD17B12, EXOSC10, SMARCC2, GTPBP4, SRSF10, SPEN, PELP1, DNM1L, BYSL, KIF2C, EIF2B4, PBRM1, OBSL1, TRAP1,
ZW10, DHX8, UBC, ACO2, IDH1, RRS1, FN1, SLC25A13, RBM34, USO1, ZFR, VPS45, DDX3X, TUBB4A, RASAL3, TLN2, ESF1, UPF2, H2AC12, BEND5, RPL36, FANCD2, CSNK2B, SENP3, RPL10L,
RPS3A, UBAP2L, GOLGA7, PRDX4, RXRB, DDX55, NUDC, STRBP, EDC4, SPIN3, SOX15, YEATS4, PRCC, G3BP2, GPRC5A, BUB1B, RBMS1, POLR2I, NSRP1, ACTR3, MAP2K3, NEK9, FSCN1, FKBP4, CCT5,
MACROD1, SEC13, RPL30, HS2ST1, NIPBL, PTCD1, RPS19BP1, RCBTB1, H2AC19, DNAH1, H2BC18, COPA, VCAM1, CFL1, FAU, CLASP1, POU5F1, MRPS35, BAG6, WIZ, WWP2, MAGEE2, CDC16, S100A9, CBX3,
GRB7, FXR1, TMED10, TECR, BZW1, DAB2, SGPL1, PARVB, EGFR, POLR3H, UBB, SEC61B, S100A6, CCT2, NELFCD, TTC9C, PRDX3, DHCR24, SNX2, PTBP2, H1-10, POLR1A, PDIA3, COPS5, SERPINB4,
EIF2S2, CALD1, PPIH, KPNA1, TMEM160, NAPG, BUD31, FUBP3, RSU1, LIN28B, LRRC47, SCIN, NPEPPS, DDX28, FASN, SRSF4, PAWR, AHSA1, RPL10, LGMN, GALK1, GATAD2A, RBM39, FKBP8, HADHB,
ATF2, ACTG1, ANXA7, SREK1, HSPG2, YES1, PABPC1, MTHFD1L, MCCC2, SNU13, POLR2E, PBXIP1, MAP1LC3A, DDX39B, KRT14, LUZP1, BUD23, HSP90AA2P, MTFMT, FERMT3, LYZ, PAFAH1B3, ERCC1, LAMA5, DTD1,
SPTBN1, NAA38, INTS12, SRRT, SIN3A, LEO1, KPNB1, MAPK1, CDK5, RALY, JUP, MAP1B, SF3B2, ARPC5, THUMPD1, OAT, CAMK2G, CALML5, MAP3K14, LRBA, SMCHD1, MTREX, SLC25A22, EEF1G, CENPF,
CYCS, HDAC2, MORF4L1, RPS18, POLR3B, MVP, HSPA1L, PPM1B, YY1, RPS11, CTSA, WDR5, DAP3, PHF3, KRT7, INTS8, ADAR, SPECC1L, PTPN23, NCOR1, CALM1, SMARCC1, MARK3, TP53, RPL35,
ASAH1, RASSF1, GNAS, RPL26, CENPV, ACTC1, FCF1, PPT1, YBX1, CPSF2, SDHA, ITPR3, RHBDD2, C18orf32, VPS26A, RPL38, PIP, NR2F6, CLTB, QARS, GEMIN4, VAPA, ICAM1, DDX3Y, PCCB,
EIF4G2, CTNNA1, SLC25A5, MCCC1, ARRB1, MRPL13, PPM1D, TRMT1L, DYNC1LI2, RAB7A, GYS1, RNPS1, NMT1, AUH, UFL1, MPP1, RSL1D1, AKAP8, EFTUD2, EXOC5, FAF2, POLDIP3, TPM2, ANK2, XAB2,
H2AC25, VPS33B, PPP1CC, HLA-B, PSMC2, NUP107, ATP1A2, MARK2, POLR2B, SNRPA1, KRT76, CCT4, MTA2, NAP1L1, UNC45A, PRPF3, RANBP1, PAIP2, CWF19L2, RPL32, AFG2A, UNC80, RPA3, RPS5, INTS13,
RAB3GAP2, MRPS34, H1-3, CRCP, MYO1A, HDLBP, DHX30, KRT24, NEK1, ATAD3A, SCAP, IFIT3, IPO7, YWHAZ, GATAD2B, SLC3A2, UBE2O, ASF1B, KRT19, CAMK1D, PRKCI, G3BP1, OLA1, VTA1, ZYX,
SNAPC4, ATG16L1, BABAM1, DST, DDX19A, RPLP2, PTGES3, WDR77, PPIG, ARID3B, ALYREF, MRPS17, NDUFA8, VAV3, ITGAV, AP1B1, GSDME, RPL13, KMT2D, BCLAF1, PDCD6IP, ACTBL2, NTPCR, PNPLA6, CKB,
ATG4A, PPP6R3, PIK3R2, ROCK2, FBL, PICALM, GAPDH, MAX, CNBP, MYL12A, FNTA, TUBGCP2, GTF3C3, RFX5, TRIM11, ELF2, MAP4K4, SRP54, AP2A2, HIP1R, EIF2AK2, KIF2A, MLH1, ANXA1, RASSF5,
TCP1, ADD3, STAT2, DOCK5, TUBA3C, TIMMDC1, MRPL12, DDX23, LONP1, AP2S1, PCM1, A1CF, RAB15, H2BC5, FANCI, DKC1, TUBA3E, TSN, PSMA1, LUC7L, CNOT10, ANLN, RO60, CCT6A, CEP76,
ILK, GULP1, CAPNS1, AIMP1, ZNF510, GMDS, MARCKSL1, HNRNPF, SRSF11, EEF1B2, ZFP91, MOB1A, CTSG, PAN2, ARGLU1, MRPS15, PSTPIP1, SERPINB2, PRRC2A, MRPS11, ZRANB2, RPL36AL, SLC25A21, TDRD5, PIP4K2A,
HTRA1, RPL27A, TICAM2, KIF27, UTP3, EXOSC5, TAOK2, CDC23, DNAJA2, SYCP2, HIC2, SNRPD2, RBBP5, SEC23B, CALR, GDF15, BCKDHA, RAMAC, CALCOCO2, API5, CCNT1, PEG3, EIF1B, STAT3, EIF3G,
MSH2, CLTCL1, CANX, STAG2, PYGL, MRPL18, GPR20, EIF2S1, CLINT1, AGO3, DDB1, GTF3C2, BMP2K, SUPT5H, KRT27, MYO6, POLD3, CSN2, DDX5, AKR1C1, PRKCD, EXOC7, ESYT2, UBE2M, ARID1A,
S100A8, BAG2, RBM7, AHNAK, RRP1, RIOK1, PRKDC, POTEKP, DPF2, ZC3HAV1L, MAGED2, SNRPD3, BRD2, PSMC6, PPP2R5C, TBK1, PDHA1, AKR7A2, TNFAIP2, PNKP, NUAK1, RPL37A, NUP88, PPIL4, THAP11,
DNAJB11, TRMT112, CDC42, DHCR7, CLNS1A, RAB33B, PDPK1, ATP5F1B, P4HB, WDR45B, CFAP410, SCO2, NFAT5, ADRM1, IFIT2, EIF3C, ZNF346, RPS4Y1, DHX16, CCAR1, RBMX, DARS1, PPP1R12A, RAP2B, RPL14,
HNRNPUL2, ACP1, HNRNPA3, EIF5A, NSF, POU2F1, MPRIP, DHX9, DNAAF4, S100A10, MBNL1, HLTF, PABPN1, PPP6C, DHX15, APOBEC3C, DDB2, THBS1, PDCD5, MRPS9, CDK12, ABLIM3, AGFG1, METTL1, AQR,
GMFB, H2AJ, GTF3C4, CAND1, KRR1, MORF4L2, ARFIP1, HNRNPUL1, U2SURP, SUMO1, SMARCA4, RING1, MED16, CLTA, MED14, ITGB4, AP3B1, NOS2, HARS2, HBA2, CAPG, DDX6, DDR1, UBL5, UPF1,
RBM19, COLGALT1, LETM2, PGGT1B, PIAS2, UTRN, BUB1, BANF1, WDR33, AP3D1, STRAP, SNRPG, FLOT2, PATL1, ARF4, EIF3L, RPS6, PDHB, TGM1, COPG1, MRPS7, IGKV1-5, PLCD3, PLK1, DOCK7,
NAA15, STOM, POLR1B, CDK7, FAM151B, DSG1, POLR1C, STUB1, EPPK1, STAU1, NKTR, KRT33B, PRKCB, EXOSC3, HSPA9, SYK, KRT3, HPSE, ATP5ME, TIMM50, IL7R, SEC11A, GABARAP, PIM1, PRPF4,
EHHADH, SUB1, SPINDOC, CCDC59, EHD4, LIMA1, HSPA7, VIM, RACK1, MGME1, CDC20, SCAF8, TNIK, EIF3I, PGRMC1, CHD1L, LSM12, H3-4, MCM6, SLC7A5, USP24, LMNA, CPSF1, SPTAN1, DSC2,
CARM1, UBE2N, GNB3, ALDOC, PRXL2A, PDCD10, HSPBP1, CPT1A, GTF2I, WDFY3, ATP5MK, HNRNPLL, CYP2C8, FUS, SIK2, DOK1, ATXN10, H2AX, KRT77, MYL4, PRPF38B, ADNP, GPC6, LIMS1, XPO1,
SLC25A3, CD59, LARP4, NSUN5, ARHGAP17, CHD7, VPS51, DAPK3, FBXO22, SLX9, TRIM28, MRPL48, NUP205, MEMO1, CHD8, GPATCH4, TRA2B, PSTPIP2, GSTM1, TTBK2, FAR1, KRT16, ITPK1, LRRC1, OTUB1,
SMAD6, RTCB, BOLA2, LSM7, CTNND1, MCM2, RPS29, SMARCE1, RPS14, HPRT1, EEF1A1P5, HSCB, MYO3B, HNRNPR, SVIL, GTPBP10, RPS23, DHX36, FOXK2, KANSL1, LYPLA1, TRIM56, PRDX2, KRT78, SNRNP27,
MRPS14, EIF2D, BCL7C, ACOT9, HEXIM2, TMPO, HSDL2, ELAVL1, PSMA2, EXOSC4, ECH1, AARS1, ZNFX1, COBLL1, DNAJB6, SF3B1, MICU1, EPDR1, RNASEH1, MPG, IK, NOP2, SAFB2, TUT4, TRIP13,
TOP3A, HSPA1B, NOC4L, WWP1, SNX3, TMED9, TFPI, USP15, MAP1A, BTAF1, HNRNPDL, PSMC4, TUBA1B, ULK3, EXOSC1, PRRC2C, AARD, PABPC3, PCBP2, H2BC12, EPB41, BSG, KRT15, DDX39A, SSB,
APRT, TP53BP1, CDIPT, PFKP, VARS1, DSP, MET, RPS9, ISY1, PRPF6, PRPF19, LIG3, ANKHD1, RPS24, FDFT1, ALDH1B1, RPL24, SKIC8, SLK, CYP4Z2P, DGAT2L7P, RFC1, MCM4, SRPRA, CLIC5,
MYO1C, NUP155, RCC2, SDCBP, MYCBP2, RNF2, TUBB4B, GCN1, CSNK2A1, TARS1, ORC2, ERCC4, SRSF9, NIPSNAP1, RAD21, AP2B1, CLTC, NHP2, RPS4Y2, PPP2CA, MCM3, SDAD1, CSTF1, NSUN4, CLIC1,
H2BC7, FNIP1, EIF2AK4, COA5, AGO2, PRPS2, EPB41L5, LYAR, CSNK1A1L, EEFSEC, MAGT1, TPI1, PRMT1, PI4KA, PRPF40A, KIF11, PARP1, PIK3R4, ACACA, MYC, ZC3H4, NARS1, SNRNP70, GAR1, TTN,
SF3B5, TAF12, HIP1, SAFB, TAB1, DNAJC13, BRD7, SMAP2, EXOC3, CHCHD2, ERH, NR2C2, PSMB3, RPLP0, HARS1, DCPH1, RAVER1, RPL23A, RBM12B, LDLRAP1, BCL2L2-PABPN1, FTSJ3, ANKRD17, SAR1B, TAGLN2,
MED1, ELF1, MYO15B, LZTR1, IGF2BP3, CAP1, THOC1, H1-2, LRPPRC, MNDA, BAG4, FASTKD2, SF1, STON2, LMNB1, RAB1B, MAGEB2, POF1B, LBR, SLC39A7, MRPL17, RBM26, DTYMK, ZNF638, UBN1,
FIP1L1, H1-5, ATP6V1G2, CTPS1, STMN1, RPS15A, APP, RAD50, EEF1A1, H2BC3, SMARCD1, PSMD3, SYNCRIP, PHGDH, EEF1E1, TFB2M, GPKOW, TRMT2A, IPO4, PKN1, FIS1, DNAJC7, RARS2, HELLS, FGFBP1,
SDHB, SF3A1, EIF5, TUFM, H2AC6, MACF1, GART, PELO, KLF16, ITCH, NCOA7, OPA1, CLP1, ATG3, CSTF2, EED, ARHGAP1, ACIN1, RPL5, SDC3, EIF3K, HIGD1A, ORC3, LRRC15, CPNE1,
LSM3, TARDBP, ACADM, EIF3E, HRNR, TRIP12, RPP38, LDHB, DEPDC7, EMD, TUBA1A, STK24, DOCK8, POLG2, SHC1, RCN1, LGALS7B, MTDH, RBMXL2, H2BC17, RNMT, SIK3, MRPL11, MAPK8, PSMB4,
RPS13, CMYA5, RPL18, XPO5, MBD3, UCK2, RFX1, LSM6, SERPINB12, PSMD12, DNMT1, SRPK1, ACAA1, LRRFIP2, LAMB2, CCT3, OXSR1, RPS7, CHMP2A, GRPEL1, CWC15, NOM1, COPB1, ELP1, SSR4,
HSPE1, SPIN1, CEPT1, PAK4, KIDINS220, RPL28, WDR6, RPL23, MCM5, IDI1, MRPL15, CSDE1, TUBA1C, HSPD1, AIMP2, GEMIN6, DBN1, ASCC3, PAFAH1B2, DIAPH3, USP34, DDOST, XPO6, HNF4A, PCBP3,
INTS1, MAP3K11, PLOD1, VAMP8, BLVRB, RPS8, CMSS1, ABCF3, PRKCSH, VARS2, NF1, YWHAQ, CDC5L, DDX54, PRKAB2, TNK2, ABCF1, H2AC21, NARS2, NKRF, MPP2, EIF5B, RPUSD2, APTX, TFRC,
MAIP1, NOP16, THAP1, DHX38, TARS2, HBS1L, PDLIM7, YWHAG, BRD8, DNAJA1, ANXA11, EPB41L1, VCP, COPRS, DNAJC9, AURKA, ALKBH2, MSN, LTV1, SLC25A10, NIPSNAP2, PLEC, IFIT1, TWF1, EEA1,
HMGA1, COXFA4, SCAF11, CTSH, MYH10, RPL13AP3, REPIN1, NOP56, EXOSC8, HEBP1, PFKFB3, SART1, EMG1, G6PD, ATP5F1D, HEBP2, NOB1, BUB3, HNRNPH3, RPS28, ARR3, SYNPO, H2AC13, WBP2, NUDT1,
PPP2R1B, PSMA7, MRPS6, MAP4, SCAF4, ABCD3, KRT1, RAC2, CDC73, ZC3H15, AP2A1, PRKAB1, GABARAPL2, TNRC6B, LRP11, PNP, ZC3H11A, SNRPA, GPC4, TRIM25, MTPN, EWSR1, MATR3, RPF2, SLC4A5,
ARPC5L, SLC25A12, SAR1A, SRP9, NCAPD3, HYOU1, CELF1, EPB41L3, LSM4, RPS4X, DECR2, NDUFA9, PSMG1, TAF5L, GTF3C5, KRT31, PCMT1, TAF15, USP39, MOGS, ATP5F1C, CBR3, POLE, HDHD5, PYCR1,
AMPD1, KRT85, SUPT4H1, LUC7L3, TPM3, KRT8, MICOS13, RPL34, HDAC6, ESYT1, PCK2, CAPZA1, NPM1, PDE4D, RAE1, MICU2, CDC27, PSMD4, BZW2, GLUD1, XRCC6, DYNC1LI1, IGF2BP2, CSK, CSTA,
CAVIN1, EIF2S3, EEF1D, CMAS, FARP1, TRMT61B, SEC61A1, POLRMT, CAPN1, RPS3, IDS, TRIM41, KBTBD6, ATG7, RPN2, SLC25A1, MSI2, SCYL2, EIF4B, ITGA4, ABLIM1, NSMAF, NUP93, MELK, ASNS,
POLR1F, SLC25A33, PSMD11, SAMHD1, FUBP1, TRAFD1, PPFIA1, NME4, KIF21A, FEN1, DMAP1, VPS35, WDR62, AZGP1, AHCY, CLN6, IFI16, RPL19, DHX37, CSE1L, NAE1, ANP32A, RPS2, EIF2A, PRKAR2A,
GCDH, COPG2, VCL, ST13, HNRNPA2B1, P4HA2, FERMT1, SRSF3, SLC25A6, SFPQ, ACSM3, H3-3A, SFN, DR1, KRT6A, PPP3CA, VPS28, CFL2, SLC1A5, IGHG2, UGDH, PSMD9, H2BC11, COL17A1, DPM1,
H2AC7, LLPH, DDX20, S100A11, PAXIP1, PCBD1, MLF2, SRP19, LRRC59, SRSF6, INPPL1, TCEANC2, SHOC2, ALDH18A1, GSTK1, RCN2, RPS26, DDX17, DLD, FOXK1, RPL7L1, PPIL1, MACROH2A1, H3C2, MRPL41,
STIP1, NDUFV2, ATP2A2, PDAP1, MAP2K4, RTRAF, CLPB, LCP1, CCDC124, MYH14, MRPS22, MRPS23, CAT, ZCCHC3, AURKB, TFG, KCNAB1, ATP5PB, UBE2NL, SPCS2, YTHDF3, SLTM, SIPA1, ACOX1, HACD3,
NCAPD2, USP7, PHB1, PRKAG1, PIK3C2A, SRRM2, ATR, PAIP1, HUWE1, TIMM13, TMEM109, TMED2, PMVK, INPP4B, IRGQ, ARPC4, RBM45, COMT, ANKFY1, CSTF3, ACTN4, LASP1, POLR3E, IPO9, MGMT,
GUF1, MTA3, ABT1, PABPC4, RPL8, S100A7, RANBP6, GSTM3, NDUFS1, RAB39A, KRT75, CAPRIN1, RPS17, TRRAP, PRKRA, ARHGEF11, UTP23, NDUFA5, PRPF31, SNRPF, ARHGEF1, RPL35A, RDX, SRI, SEH1L,
SERPINH1, PPP1R9B, GM2A, PFKL, NAP1L4, FARSB
